Mycoplasma suis str. Illinois: curated Gene Ontology annotations
Source: UniProt-GOA
Evidence codes: IPI physical interaction

protein binding (molecular function, GO:0005515)
- eno (Enolase): enables, IPI with UniProtKB:Q28937 PMID:25085536; enables, IPI with UniProtKB:Q29205 PMID:25085536; enables, IPI with UniProtKB:Q29549 PMID:25085536
